Organism: Homo sapiens
Source: Harmonizome dataset HMDB Metabolites of Enzymes
Set type: metabolite
Association: protein-metabolite associations by manual literature curation
Measurement: association by literature curation

Genes (34):
- APOA1 (apolipoprotein A1)
- APOA4 (apolipoprotein A4)
- APOA5 (apolipoprotein A5)
- APOB (apolipoprotein B)
- APOC3 (apolipoprotein C3)
- APOE (apolipoprotein E)
- CD36 (CD36 molecule (CD36 blood group))
- CEL (carboxyl ester lipase)
- CES1 (carboxylesterase 1)
- CETP (cholesteryl ester transfer protein)
- CPT1A (carnitine palmitoyltransferase 1A)
- CPT1B (carnitine palmitoyltransferase 1B)
- CPT2 (carnitine palmitoyltransferase 2)
- DGAT1 (diacylglycerol O-acyltransferase 1)
- DGAT2 (diacylglycerol O-acyltransferase 2)
- LIPA (lipase A, lysosomal acid type)
- LIPC (lipase C, hepatic type)
- LIPE (lipase E, hormone sensitive type)
- LIPF (lipase F, gastric type)
- LIPG (lipase G, endothelial type)
- LPL (lipoprotein lipase)
- MGLL (monoglyceride lipase)
- MOGAT1 (monoacylglycerol O-acyltransferase 1)
- MOGAT2 (monoacylglycerol O-acyltransferase 2)
- MOGAT3 (monoacylglycerol O-acyltransferase 3)
- MTTP (microsomal triglyceride transfer protein)
- P4HB (prolyl 4-hydroxylase subunit beta)
- PLB1 (phospholipase B1)
- PNLIP (pancreatic lipase)
- PNLIPRP1 (pancreatic lipase related protein 1)
- PNLIPRP2 (pancreatic lipase related protein 2 (gene/pseudogene))
- PNPLA3 (patatin like domain 3, 1-acylglycerol-3-phosphate O-acyltransferase)
- PNPLA4 (patatin like domain 4, phospholipase and triacylglycerol lipase)
- SLC27A1 (solute carrier family 27 member 1)

Gene list: TG(20:3(5Z,8Z,11Z)/18:1(9Z)/18:4(6Z,9Z,12Z,15Z))
Link: http://www.hmdb.ca/metabolites/HMDB51061
